Organism: Bos taurus
Source: Gene Ontology annotations
Aspect: molecular function
Further genes annotated only to more specific terms: 2122
Evidence codes: IEA electronic annotation

Genes annotated directly (3):
- ADAP1 (ArfGAP with dual PH domains 1): enables, IEA
- PLCD1 (phospholipase C delta 1): enables, IEA
- UCP1 (uncoupling protein 1): enables, IEA

GO term: anion binding
Binding to an anion, a charged atom or group of atoms with a net negative charge.
Identifier: GO:0043168
Parent terms: is a ion binding
Child terms with annotated genes: inositol hexakisphosphate binding (5); phosphatidylserine binding (35); UTP binding (1); ATP binding (1226); GTP binding (332); phosphatidylinositol-3,4,5-trisphosphate binding (23); FMN binding (14); phosphatidylinositol-5-phosphate binding (10); AMP binding (7); GMP binding (1); GDP binding (39); pyridoxal phosphate binding (55); cAMP binding (12); cGMP binding (12); thiamine pyrophosphate binding (8); phosphopantetheine binding (1); chloride ion binding (5); carboxylic acid binding (128); dGTP binding (1); phosphatidylinositol binding (93); ethanol binding (1); cyclic-di-GMP binding (1); lysophosphatidic acid binding (6); phosphate ion binding (4); sulfate binding (3); alkanesulfonate binding (1); glutathione binding (7); ADP binding (22); inositol 1,3,4,5 tetrakisphosphate binding (1); suramin binding (1); 3'-phosphoadenosine 5'-phosphosulfate binding (4); flavin adenine dinucleotide binding (82); 2',3'-cyclic GMP-AMP binding (2); fructose-6-phosphate binding (3); phosphatidylinositol-4-phosphate binding (18); phosphatidic acid binding (13); NADP+ binding (3); NADPH binding (11); NAD+ binding (17); NADH binding (2); inositol 1,4,5 trisphosphate binding (13); bicarbonate binding (1); ADP-D-ribose binding (2); coenzyme A binding (3); acyl-CoA binding (16); phosphatidylglycerol binding (12); ceramide 1-phosphate binding (6); riboflavin binding (1); phosphatidylinositol bisphosphate binding (70); enterobactin binding (1); Ac-Asp-Glu binding (1)
